Organism: Homo sapiens
Source: Harmonizome dataset GO Biological Process Annotations 2025
Set type: biological process
Association: gene-biological process associations from curated gene annotations
Measurement: association by literature curation

Genes (106):
- ABCA1 (ATP binding cassette subfamily A member 1)
- AJUBA (ajuba LIM protein)
- ATM (ATM serine/threonine kinase)
- BAK1 (BCL2 antagonist/killer 1)
- BAX (BCL2 associated X, apoptosis regulator)
- BBC3 (BCL2 binding component 3)
- BCL2L11 (BCL2 like 11)
- BID (BH3 interacting domain death agonist)
- BIK (BCL2 interacting killer)
- BMF (Bcl2 modifying factor)
- BRCC3 (BRCA1/BRCA2-containing complex subunit 3)
- BRK1 (BRICK1 subunit of SCAR/WAVE actin nucleating complex)
- BTK (Bruton tyrosine kinase)
- CD36 (CD36 molecule (CD36 blood group))
- CDC42EP2 (CDC42 effector protein 2)
- CDH5 (cadherin 5)
- CLEC7A (C-type lectin domain containing 7A)
- CLU (clusterin)
- CSF2 (colony stimulating factor 2)
- CXCL13 (C-X-C motif chemokine ligand 13)
- DAB2IP (DAB2 interacting protein)
- DDX3X (DEAD-box helicase 3 X-linked)
- DHX33 (DEAH-box helicase 33)
- EIF4G1 (eukaryotic translation initiation factor 4 gamma 1)
- FAF1 (Fas associated factor 1)
- FERMT1 (FERM domain containing kindlin 1)
- FERMT2 (FERM domain containing kindlin 2)
- FNIP1 (folliculin interacting protein 1)
- FNIP2 (folliculin interacting protein 2)
- FSCN1 (fascin actin-bundling protein 1)
- GBP2 (guanylate binding protein 2)
- GBP5 (guanylate binding protein 5)
- GNL3L (G protein nucleolar 3 like)
- GSK3B (glycogen synthase kinase 3 beta)
- HDAC6 (histone deacetylase 6)
- HRK (harakiri, BCL2 interacting protein)
- HSP90AA1 (heat shock protein 90 alpha family class A member 1)
- ICE1 (interactor of little elongation complex ELL subunit 1)
- IFNG (interferon gamma)
- IL5 (interleukin 5)
- ISG15 (ISG15 ubiquitin like modifier)
- KCNK6 (potassium two pore domain channel subfamily K member 6)
- LATS1 (large tumor suppressor kinase 1)
- LATS2 (large tumor suppressor kinase 2)
- LGALS3 (galectin 3)
- MAPK8 (mitogen-activated protein kinase 8)
- MARK4 (microtubule affinity regulating kinase 4)
- MAVS (mitochondrial antiviral signaling protein)
- MED25 (mediator complex subunit 25)
- MMP1 (matrix metallopeptidase 1)
- MMP3 (matrix metallopeptidase 3)
- MPP7 (MAGUK p55 scaffold protein 7)
- MTLN (mitoregulin)
- MYD88 (MYD88 innate immune signal transduction adaptor)
- NCAPG (non-SMC condensin I complex subunit G)
- NEK7 (NIMA related kinase 7)
- NRG1 (neuregulin 1)
- P2RX7 (purinergic receptor P2X 7)
- PARK7 (Parkinsonism associated deglycase)
- PIEZO1 (piezo type mechanosensitive ion channel component 1 (Er blood group))
- PLCG2 (phospholipase C gamma 2)
- PLEK (pleckstrin)
- PPP2CA (protein phosphatase 2 catalytic subunit alpha)
- PRKD1 (protein kinase D1)
- PSMC6 (proteasome 26S subunit, ATPase 6)
- PTPN22 (protein tyrosine phosphatase non-receptor type 22)
- RACK1 (receptor for activated C kinase 1)
- RAP1B (RAP1B, member of RAS oncogene family)
- RASIP1 (Ras interacting protein 1)
- RHOC (ras homolog family member C)
- RPS3 (ribosomal protein S3)
- SERPINA2 (serpin family A member 2 (gene/pseudogene))
- SH3GLB1 (SH3 domain containing GRB2 like, endophilin B1)
- SKAP1 (src kinase associated phosphoprotein 1)
- SLF1 (SMC5/6 complex localization factor 1)
- SLF2 (SMC5/6 complex localization factor 2)
- SNCA (synuclein alpha)
- SPIDR (scaffold protein involved in DNA repair)
- SRC (SRC proto-oncogene, non-receptor tyrosine kinase)
- STMP1 (short transmembrane mitochondrial protein 1)
- STUB1 (STIP1 homology and U-box containing protein 1)
- SUMO1 (small ubiquitin like modifier 1)
- SYK (spleen associated tyrosine kinase)
- TAL1 (TAL bHLH transcription factor 1, erythroid differentiation factor)
- TERF1 (telomeric repeat binding factor 1)
- TFRC (transferrin receptor)
- TGFB1 (transforming growth factor beta 1)
- TIRAP (TIR domain containing adaptor protein)
- TLR4 (toll like receptor 4)
- TLR6 (toll like receptor 6)
- TNF (tumor necrosis factor)
- TOX4 (TOX high mobility group box family member 4)
- TP53 (tumor protein p53)
- TPPP (tubulin polymerization promoting protein)
- TPPP2 (tubulin polymerization promoting protein family member 2)
- TPPP3 (tubulin polymerization promoting protein family member 3)
- TRABD2A (TraB domain containing 2A)
- TRABD2B (TraB domain containing 2B)
- TTBK1 (tau tubulin kinase 1)
- UNC13B (unc-13 homolog B)
- USP50 (ubiquitin specific peptidase 50)
- VCP (valosin containing protein)
- VEGFA (vascular endothelial growth factor A)
- WARS1 (tryptophanyl-tRNA synthetase 1)
- ZDHHC1 (zDHHC palmitoyltransferase 1)
- ZDHHC5 (zDHHC palmitoyltransferase 5)

Gene set: positive regulation of protein-containing complex assembly
Link: http://amigo.geneontology.org/amigo/term/GO:0031334
